GO term: canonical glycolysis
Species: Aspergillus nidulans FGSC A4
Database: Gene Ontology annotations
Description: The glycolytic process that begins with the conversion of glucose to glucose-6-phosphate by glucokinase activity. Glycolytic processes are the chemical reactions and pathways resulting in the breakdown of a carbohydrate into pyruvate, with the concomitant production of a small amount of ATP.
Identifier: GO:0061621
Parent terms: is a glucose catabolic process; is a glycolytic process through glucose-6-phosphate
Aspect: biological process
Evidence codes: IEA electronic annotation

Genes annotated directly (2):
- ANIA_06037 (glucose-6-phosphate isomerase): involved in, IEA
- ANIA_02875 (fructose-bisphosphate aldolase FBA1): involved in, IEA
